Organism: Homo sapiens
Source: Enrichr library PhenGenI Association 2021
Set type: genes mapped to variants associated with a trait
Resource: https://www.ncbi.nlm.nih.gov/gap/phegeni

Genes (55):
ASS1P14 BCL11A CASC8 CCSER1 CHN2 CRYGS DGKG E2F7 EPM2A EYA4 FHIT GOT2P1 HMGB3P19 HNRNPA1P31 LINC00665 LINC00906 LOC100506474 LOC202181 LPGAT1P1 LSP1 LZTFL1 MAML2 MAT2B MIR4422 MS4A4E
MTCYBP4 MTND4P13 NAV3 NELL1 NFU1P2 NUFIP1P1 PATJ PSPC1 PURG RNA5SP208 RNA5SP357 RNA5SP358 RPL26P13 RPS15P6 RPS3AP21 SBF1P1 SLC25A1P5 SLC6A20 SNX7 SORCS1 SPRY2 ST6GALNAC4P1 STK24 SYT10 TBX3
TMEM68 TRQ-TTG4-1 UBA52P7 WDR36 ZNF146

Set: Methadone
